Organism: Homo sapiens
Source: Harmonizome dataset Reactome Pathways 2014
Set type: pathway

Genes (34):
NUP133 POM121 NUP50 NUP210 NUP160 NUP85 PSIP1 NUP54 SLC25A5 SEH1L NUP107 NUP98 NUP62 NUP37 AAAS NUP42 NUP153 RANBP2 SLC25A4 NUP93 NUP43 NUP214 NUP58 SLC25A6 RAE1
TPR KPNA1 BANF1 NUP88 NUP188 NUP35 NUP205 HMGA1 NUP155

Set: Interactions of Vpr with host cellular proteins
Link: http://www.reactome.org/PathwayBrowser/#/R-HSA-176033
